Organism: Homo sapiens
Source: miEAA, miRTarBase mature

microRNAs (39):
- hsa-miR-106a-3p
- hsa-miR-122-5p
- hsa-miR-1307-3p
- hsa-miR-130a-3p
- hsa-miR-130b-3p
- hsa-miR-1321
- hsa-miR-1827
- hsa-miR-301a-3p
- hsa-miR-301b-3p
- hsa-miR-3135b
- hsa-miR-3162-5p
- hsa-miR-335-5p
- hsa-miR-3652
- hsa-miR-3666
- hsa-miR-3929
- hsa-miR-4292
- hsa-miR-4295
- hsa-miR-4308
- hsa-miR-4430
- hsa-miR-4466
- hsa-miR-4478
- hsa-miR-454-3p
- hsa-miR-4638-5p
- hsa-miR-4649-3p
- hsa-miR-4722-5p
- hsa-miR-4739
- hsa-miR-4756-5p
- hsa-miR-4768-3p
- hsa-miR-485-5p
- hsa-miR-504-3p
- hsa-miR-665
- hsa-miR-675-5p
- hsa-miR-6760-5p
- hsa-miR-6791-5p
- hsa-miR-6808-5p
- hsa-miR-6884-5p
- hsa-miR-6893-5p
- hsa-miR-7160-5p
- hsa-miR-940

microRNA set: ARSA
